Set: PMC7049906-mmc12.xlsx-DEG IL-15-Up-regulated Genes
Species: Homo sapiens
Database: Enrichr library Rummagene signatures
Study: PMC7049906
Set type: gene sets mined from supplementary tables of open-access papers
Resource: https://rummagene.com/

Labelled up (27):
BTG2, CD164, CD69, DUSP5, DUSP6, EGR1, FOS, FOSB, FRMD4B, GADD45G, HBEGF, HILPDA, IER2, JUNB, KLF6, NFKBIZ, PAM, PHLDA1, PIM1, PKM, PPP1R15A, RGS1, SPRY1, TAFA2, TNF,
VMP1, XBP1
